MBD3 (Homo sapiens): relations recorded in curated interaction databases

MBD3 interacts with AAMP (BIND) [PMID 14633992]; ACRBP (BioGRID) [PMID 33961781]; ACTB (BioGRID) [PMID 35831314]; ACTC1 (BioGRID) [PMID 30890647]; ACTL6A (BioGRID) [PMID 35831314]; AGR2 (IntAct/BioGRID) [PMID 32296183]; AKT1S1 (BIND) [PMID 14633992]; ANKRD33 (IntAct/BioGRID) [PMID 32296183]; APOA1 (BIND) [PMID 14633992]; APPL1 (IntAct) [PMID 15016378]; ARHGEF19 (IntAct/BioGRID) [PMID 32203420]; ARHGEF4 (BioGRID) [PMID 32203420]; ARID1A (BioGRID) [PMID 35831314]; ARID4B (BioGRID) [PMID 24981860]; ASCL4 (IntAct/BioGRID) [PMID 32296183]; ASIC4 (BIND) [PMID 14633992]; ATF1 (BioGRID) [PMID 22939629]; ATF7 (IntAct/BioGRID) [PMID 21516116]; ATM (BIND) [PMID 14633992]; ATRX (BioGRID) [PMID 34780483]; AURKA (BioGRID/HPRD) [PMID 12354758]; AURKB (IntAct/BioGRID) [PMID 32707033]; BAP1 (BioGRID) [PMID 35446349]; BAX (BIND) [PMID 14633992]; BAZ1A (BioGRID) [PMID 35831314].
MBD3 interacts with BAZ1B (BioGRID) [PMID 22939629]; BBC3 (BIND) [PMID 14633992]; BCCIP (BIND) [PMID 14633992]; BCL11A (BioGRID) [PMID 16091750, 24981860]; BCL11B (BioGRID) [PMID 16091750, 33961781]; BCL2L11 (BIND) [PMID 14633992]; BCL6 (BIND/BioGRID) [PMID 15454082]; BCOR (BioGRID) [PMID 23658227]; BIRC2 (BIND) [PMID 14633992]; BIRC3 (BIND/BioGRID) [PMID 14633992, 30948266]; BIRC6 (BioGRID) [PMID 35831314]; BLVRB (BIND) [PMID 14633992]; BPTF (BioGRID) [PMID 24981860]; BRD2 (BioGRID) [PMID 31753913]; BRD3 (BioGRID) [PMID 31753913]; BRD4 (BioGRID) [PMID 30554943, 32416067]; BRMS1L (BioGRID) [PMID 24981860]; BTRC (BIND/BioGRID) [PMID 14633992, 33016927]; C17orf49 (BioGRID) [PMID 24981860]; CCDC183 (IntAct/BioGRID) [PMID 32296183]; CCHCR1 (IntAct/BioGRID) [PMID 32296183]; CCNC (IntAct/BioGRID) [PMID 32296183]; CCND1 (BIND) [PMID 14633992]; CD209 (BIND) [PMID 14633992]; CD82 (BIND) [PMID 14633992].
MBD3 interacts with CD8A (HPRD) [PMID 9790534]; CDC42EP5 (BIND) [PMID 14633992]; CDK1 (BIND) [PMID 14633992]; CDK11A (BioGRID) [PMID 36736316]; CDK11B (BioGRID) [PMID 36736316]; CDK2AP1 (IntAct/BioGRID) [PMID 20523938, 24981860, 25123934, 26496610, 33961781]; CDK2AP2 (BioGRID) [PMID 33283408]; CENPP (IntAct/BioGRID) [PMID 32296183]; CEP250 (BioGRID) [PMID 23443559]; CEP70 (IntAct/BioGRID) [PMID 32296183]; CEP76 (IntAct/BioGRID) [PMID 25416956, 32296183]; CHAF1A (BioGRID) [PMID 24981860]; CHAF1B (BioGRID) [PMID 24981860]; CHD3 (IntAct/BioGRID/HPRD) [PMID 12705869, 22939629, 24981860, 25123934, 28977666, 35831314]; CHD4 (IntAct/BioGRID/HPRD) [PMID 9790534, 12354758, 21670149, 22939629, 24981860, 25123934 and 5 more]; CHD5 (IntAct/BioGRID) [PMID 25123934, 25247294]; CIC (BioGRID) [PMID 29844126]; CNOT3 (BIND) [PMID 14633992]; COX5B (BIND) [PMID 14633992]; CPNE5 (IntAct/BioGRID) [PMID 28514442]; CPSF2 (BioGRID) [PMID 35831314]; CREB1 (BIND) [PMID 14633992]; CSNK1A1 (BioGRID) [PMID 33016927]; CSNK2A1 (BioGRID) [PMID 35271311, 36736316]; CSNK2A2 (IntAct/BioGRID) [PMID 32707033, 35271311, 36736316].
MBD3 interacts with CSNK2A3 (BioGRID) [PMID 36736316]; CSNK2B (BioGRID) [PMID 35271311]; CSTF3 (BIND) [PMID 14633992]; CT55 (IntAct/BioGRID) [PMID 32296183]; CTBP2 (BioGRID) [PMID 35271311]; CTSD (BIND) [PMID 14633992]; CUL1 (BioGRID) [PMID 33016927]; CUL2 (BioGRID) [PMID 33016927]; CUL3 (BioGRID) [PMID 33016927]; CUL4B (BioGRID) [PMID 34026424]; CUL5 (BioGRID) [PMID 33016927]; CUL7 (BioGRID) [PMID 31343991]; CYTH2 (BIND) [PMID 14633992]; DDB1 (BioGRID) [PMID 22939629, 34026424]; DDB2 (BIND) [PMID 14633992]; DDX18 (BIND) [PMID 14633992]; DDX3X (BioGRID) [PMID 22939629]; DDX5 (IntAct/BioGRID) [PMID 20676135]; DLG2 (BIND) [PMID 14633992]; DNMT1 (BioGRID/HPRD) [PMID 10947852, 21670149]; DPF2 (BioGRID) [PMID 35831314]; DPP9 (BIND) [PMID 14633992]; DPY30 (BioGRID) [PMID 24981860]; EED (BioGRID) [PMID 24981860]; EFTUD2 (BioGRID) [PMID 28515276, 35831314].
MBD3 interacts with EGR2 (BIND) [PMID 14633992]; EHD1 (BIND) [PMID 14633992]; EHD3 (BIND) [PMID 14633992]; EHMT2 (IntAct) [PMID 26028330]; EIF3A (HPRD) [PMID 9790534]; EIF3D (BioGRID) [PMID 33961781]; ELAVL1 (BioGRID) [PMID 19322201]; ELP4 (BIND) [PMID 14633992]; ENG (IntAct/BioGRID) [PMID 31540324]; ERCC1 (BIND) [PMID 14633992]; ERCC2 (BIND) [PMID 14633992]; ERCC3 (BIND) [PMID 14633992]; ERCC6 (BioGRID) [PMID 31722399]; ESR1 (IntAct/BioGRID) [PMID 31527615]; EWSR1 (BioGRID) [PMID 22939629]; EXOC4 (IntAct/BioGRID) [PMID 32296183]; EZH2 (BioGRID) [PMID 24981860, 27634302]; FAM136A (IntAct/BioGRID) [PMID 32296183]; FAM219A (IntAct/BioGRID) [PMID 26186194, 28514442, 33961781]; FAM47A (BIND) [PMID 14633992]; FAS (BIND) [PMID 14633992]; FGF4 (BIND) [PMID 14633992]; FLI1 (BIND) [PMID 14633992]; FLRT1 (BIND) [PMID 14633992]; FOSB (BIND) [PMID 14633992].
MBD3 interacts with FOSL1 (BIND) [PMID 14633992]; FUS (BioGRID) [PMID 22939629]; FUT3 (BIND) [PMID 14633992]; FZD8 (BIND) [PMID 14633992]; GADD45GIP1 (IntAct/BioGRID) [PMID 32296183]; GAL (BIND) [PMID 14633992]; GATA3 (IntAct) [PMID 26028330]; GATA4 (BioGRID) [PMID 35182466]; GATAD1 (BioGRID) [PMID 24981860]; GATAD2A (IntAct/BioGRID/HPRD) [PMID 12183469, 16738318, 22939629, 24981860, 25123934, 26344197 and 4 more]; GATAD2B (IntAct/BioGRID/HPRD) [PMID 11756549, 12183469, 16738318, 21516116, 24981860, 25123934 and 7 more]; GDF15 (BIND) [PMID 14633992]; GIPC1 (BIND) [PMID 14633992]; GMPPA (BIND) [PMID 14633992]; GOLGA2 (IntAct/BioGRID) [PMID 25416956, 32296183]; GOLGA6L9 (IntAct/BioGRID) [PMID 32296183]; GPI (BIND) [PMID 14633992]; GRID1 (BIND) [PMID 14633992]; GSTP1 (BIND) [PMID 14633992]; GTF2H1 (BIND) [PMID 14633992]; GYPC (BIND) [PMID 14633992]; H2AX (BioGRID) [PMID 28242625]; H2AZ1 (BioGRID) [PMID 28242625]; H2BC21 (BioGRID) [PMID 35271311]; H3-3A (BioGRID) [PMID 36089195].
MBD3 interacts with H3-3B (BioGRID) [PMID 36089195]; H3-4 (BioGRID) [PMID 23281010]; H3C1 (IntAct/BioGRID) [PMID 26527279, 29568061, 33961781, 36089195]; H3C10 (IntAct/BioGRID) [PMID 26527279, 29568061, 33961781, 36089195]; H3C11 (IntAct/BioGRID) [PMID 26527279, 29568061, 33961781, 36089195]; H3C12 (IntAct/BioGRID) [PMID 26527279, 29568061, 33961781, 36089195]; H3C2 (IntAct/BioGRID) [PMID 26527279, 29568061, 33961781, 36089195]; H3C3 (IntAct/BioGRID) [PMID 26527279, 29568061, 33961781, 36089195]; H3C4 (IntAct/BioGRID) [PMID 26527279, 29568061, 33961781, 36089195]; H3C6 (IntAct/BioGRID) [PMID 26527279, 29568061, 33961781, 36089195]; H3C7 (IntAct/BioGRID) [PMID 26527279, 29568061, 33961781, 36089195]; H3C8 (IntAct/BioGRID) [PMID 26527279, 29568061, 33961781, 36089195]; H4C1 (BioGRID) [PMID 30804502]; H4C11 (BioGRID) [PMID 30804502]; H4C12 (BioGRID) [PMID 30804502]; H4C13 (BioGRID) [PMID 30804502]; H4C14 (BioGRID) [PMID 30804502]; H4C15 (BioGRID) [PMID 30804502]; H4C16 (BioGRID) [PMID 30804502]; H4C2 (BioGRID) [PMID 30804502]; H4C3 (BioGRID) [PMID 30804502]; H4C4 (BioGRID) [PMID 30804502]; H4C5 (BioGRID) [PMID 30804502]; H4C6 (BioGRID) [PMID 30804502]; H4C8 (BioGRID) [PMID 30804502].
MBD3 interacts with H4C9 (BioGRID) [PMID 30804502]; HAT1 (BioGRID) [PMID 24981860]; HBB (BIND) [PMID 14633992]; HBE1 (BIND) [PMID 14633992]; HDAC1 (BIND/IntAct/DIP/BioGRID/HPRD) [PMID 9790534, 10444591, 11102443, 12124384, 12354758, 12705869 and 17 more]; HDAC2 (IntAct/BioGRID/HPRD) [PMID 9790534, 12354758, 12705869, 17827154, 19041848, 20388487 and 9 more]; HIC1 (BioGRID) [PMID 20547755]; HJURP (BioGRID) [PMID 24981860]; HMGXB4 (BioGRID) [PMID 24981860]; HNRNPC (BioGRID) [PMID 35831314]; HNRNPH1 (BioGRID) [PMID 26760575]; HNRNPM (BioGRID) [PMID 22939629]; HPSE2 (BIND) [PMID 14633992]; HSP90B1 (BioGRID) [PMID 35831314]; ICA1 (IntAct/BioGRID) [PMID 25416956]; ICAM1 (BIND) [PMID 14633992]; IER2 (BIND) [PMID 14633992]; IGBP1 (BioGRID) [PMID 22939629]; IGF2 (BIND) [PMID 14633992]; IGF2-AS (BIND) [PMID 14633992]; IGFBP2 (BIND) [PMID 14633992]; IGFBP6 (IntAct/BioGRID) [PMID 32296183]; IK (IntAct/BioGRID) [PMID 32296183]; IKZF1 (BioGRID) [PMID 30760870]; IKZF3 (BioGRID) [PMID 30760870].
MBD3 interacts with IL11 (BIND) [PMID 14633992]; IL1B (BIND) [PMID 14633992]; INO80 (BioGRID) [PMID 22939629]; INSL3 (BioGRID) [PMID 26186194, 33961781]; INSR (BIND) [PMID 14633992]; JMJD1C (BIND) [PMID 14633992]; JUN (BioGRID) [PMID 21196933]; JUNB (BIND) [PMID 14633992]; JUND (BIND) [PMID 14633992]; KBTBD4 (BioGRID) [PMID 33417871]; KCNJ14 (BIND) [PMID 14633992]; KDM1A (IntAct/BioGRID) [PMID 19703393, 21937684, 23455924, 35831314]; KDM5B (BioGRID) [PMID 21937684]; KLF4 (IntAct/DIP) [PMID 24048479]; KLK3 (BIND) [PMID 14633992]; KMT2A (BioGRID) [PMID 12453419]; KPNA1 (IntAct/BioGRID) [PMID 26496610, 33961781]; KPNA2 (IntAct/BioGRID) [PMID 25123934, 33961781]; KPNA4 (BioGRID) [PMID 35271311]; KRT15 (IntAct/BioGRID) [PMID 25416956]; KRT16 (IntAct/BioGRID) [PMID 32296183]; L3MBTL2 (IntAct/BioGRID) [PMID 28514442, 33961781]; LAPTM4A (BIND) [PMID 14633992]; LARP7 (BioGRID) [PMID 29845934]; LDOC1 (IntAct/BioGRID) [PMID 32296183].
MBD3 interacts with LENG1 (BIND) [PMID 14633992]; LENG8 (BIND) [PMID 14633992]; LENG9 (BIND) [PMID 14633992]; LIG1 (BIND) [PMID 14633992]; LIMS1 (BIND) [PMID 14633992]; LIN37 (BioGRID) [PMID 24981860]; LIN52 (BioGRID) [PMID 24981860]; LIN9 (BioGRID) [PMID 24981860]; LMNB2 (BIND) [PMID 14633992]; LMO1 (BIND) [PMID 14633992]; LMO3 (IntAct/BioGRID) [PMID 32296183]; LRP1B (BIND) [PMID 14633992]; MACROH2A1 (BioGRID) [PMID 28242625]; MAD2L1 (BioGRID) [PMID 33961781]; MAGEA2 (IntAct/BioGRID) [PMID 32296183]; MAGEA2B (IntAct/BioGRID) [PMID 32296183]; MAGEA3 (BioGRID) [PMID 33961781]; MAP1LC3B (BioGRID) [PMID 33545068]; MBD2 (BioGRID/HPRD) [PMID 9790534, 10444591, 10947852, 11297506, 15456747, 15701600 and 2 more]; MBD3L1 (BioGRID/HPRD) [PMID 15456747]; MBD3L2 (BioGRID) [PMID 15701600, 33961781]; MCM4 (BioGRID) [PMID 35831314]; MCM7 (BioGRID) [PMID 35831314]; MECOM (BioGRID) [PMID 18500823, 30462309]; MEIS1 (BIND) [PMID 14633992].
MBD3 interacts with MEIS3 (IntAct/BioGRID) [PMID 32296183]; MEN1 (BIND) [PMID 14633992]; MEOX1 (IntAct/BioGRID) [PMID 32296183]; MEOX2 (BioGRID) [PMID 32296183]; MEPCE (BioGRID) [PMID 29845934]; MINDY3 (BIND) [PMID 14633992]; MIPOL1 (IntAct/BioGRID) [PMID 32296183]; MKI67 (BIND) [PMID 14633992]; MKRN3 (IntAct/BioGRID) [PMID 32296183, 34692086]; MMP1 (BIND) [PMID 14633992]; MMS19 (BioGRID) [PMID 22678362]; MPV17 (BIND) [PMID 14633992]; MRPL23 (BIND) [PMID 14633992]; MSH2 (BIND) [PMID 14633992]; MSH6 (BIND) [PMID 14633992]; MTA1 (IntAct/BioGRID) [PMID 21670149, 22196727, 24981860, 25123934, 26028330, 26344197 and 1 more]; MTA2 (BIND/IntAct/BioGRID/HPRD) [PMID 9790534, 10444591, 11297506, 12124384, 12354758, 12705869 and 6 more]; MTA3 (IntAct/BioGRID/HPRD) [PMID 12705869, 21258344, 24981860, 25123934, 26028330, 26344197]; MTF2 (BioGRID) [PMID 24981860]; MTUS2 (IntAct/BioGRID) [PMID 32296183]; MXI1 (BIND) [PMID 14633992]; MYADM (BIND) [PMID 14633992]; MYBL2 (BioGRID) [PMID 24981860]; MYC (IntAct/DIP/BioGRID) [PMID 24048479, 30415952]; MYOG (IntAct/BioGRID) [PMID 32296183].
MBD3 interacts with NANOG (BioGRID) [PMID 26687479]; NCAM1 (BIND) [PMID 14633992]; NCOA4 (BIND) [PMID 14633992]; NDUFA3 (BIND) [PMID 14633992]; NFATC2 (BioGRID) [PMID 27637333]; NFKB2 (BIND) [PMID 14633992]; NOC3L (BIND) [PMID 14633992]; NPM1 (BioGRID) [PMID 24821728]; NR2C1 (BioGRID) [PMID 21670149]; NR2F6 (BIND) [PMID 14633992]; NUP98 (BIND) [PMID 14633992]; NUTM1 (BioGRID) [PMID 32296183]; OAZ1 (BIND) [PMID 14633992]; OSGEPL1 (BIND) [PMID 14633992]; PARK7 (IntAct/BioGRID) [PMID 20127688]; PARP1 (BioGRID) [PMID 35271311]; PAX6 (BIND) [PMID 14633992]; PBX4 (IntAct/BioGRID) [PMID 32296183]; PC (BIND) [PMID 14633992]; PCBP1 (BIND) [PMID 14633992]; PCNT (BioGRID) [PMID 17626165]; PDGFA (IntAct/BioGRID) [PMID 32296183]; PFDN6 (IntAct/BioGRID) [PMID 32296183]; PFKP (BIND) [PMID 14633992]; PHF1 (BioGRID) [PMID 24981860].
MBD3 interacts with PHF20L1 (IntAct/BioGRID) [PMID 26186194, 28514442]; PICK1 (IntAct/BioGRID) [PMID 32296183]; PIK3AP1 (BIND) [PMID 14633992]; PIN1 (BIND) [PMID 14633992]; PKNOX2 (IntAct/BioGRID) [PMID 32296183]; PLEKHA4 (BioGRID) [PMID 31091453]; PLEKHB1 (BIND) [PMID 14633992]; PML (BioGRID) [PMID 24821728]; PNKP (BIND) [PMID 14633992]; POC5 (IntAct) [PMID 35709258]; POLR1D (BioGRID) [PMID 35271311]; POU5F1 (IntAct/DIP/BioGRID) [PMID 24048479, 26687479]; PPP4R3B (BioGRID) [PMID 35831314]; PPP6R3 (BioGRID) [PMID 35831314]; PRCP (BIND) [PMID 14633992]; PRDM16 (BioGRID) [PMID 30462309]; PRKAR1B (IntAct/BioGRID) [PMID 32296183]; PSMC4 (BIND) [PMID 14633992]; PSMD1 (BioGRID) [PMID 35831314]; PTPN4 (BIND) [PMID 14633992]; PWWP2A (BioGRID) [PMID 24981860]; PYGM (BIND) [PMID 14633992]; QPCTL (BIND) [PMID 14633992]; RAB3IP (IntAct/BioGRID) [PMID 32296183]; RAD21 (BioGRID) [PMID 35831314].
MBD3 interacts with RAF1 (BioGRID) [PMID 36244648]; RAN (BioGRID) [PMID 35831314]; RARA (BioGRID) [PMID 24821728]; RASGRP2 (BIND) [PMID 14633992]; RBBP4 (IntAct/BioGRID/HPRD) [PMID 9790534, 10444591, 12705869, 21670149, 22939629, 24981860 and 6 more]; RBBP5 (BioGRID) [PMID 35831314]; RBBP7 (IntAct/BioGRID/HPRD) [PMID 9790534, 10444591, 12705869, 22939629, 24981860, 25123934 and 6 more]; RBL1 (BIND) [PMID 14633992]; RBPJ (BioGRID) [PMID 36129980]; RBX1 (BioGRID) [PMID 34026424]; RCN3 (IntAct/BioGRID) [PMID 25416956, 32296183]; RCOR1 (BioGRID) [PMID 35831314]; RECQL4 (BioGRID) [PMID 29229926]; REL (IntAct/BioGRID) [PMID 32296183]; RELA (BIND) [PMID 14633992]; RET (BIND) [PMID 14633992]; RINT1 (IntAct/BioGRID) [PMID 32296183]; RNF113A (BioGRID) [PMID 35819319]; RPRM (BIND) [PMID 14633992]; RPS9 (BIND) [PMID 14633992]; RRM1 (BIND) [PMID 14633992]; S100A6 (BioGRID) [PMID 33961781]; SALL1 (BioGRID) [PMID 33961781]; SALL4 (IntAct/BioGRID) [PMID 25123934, 33961781]; SAP130 (BioGRID) [PMID 24981860].
MBD3 interacts with SAP18 (BioGRID) [PMID 35831314]; SAP30 (BioGRID/HPRD) [PMID 9790534, 24981860, 35831314]; SARS2 (BIND) [PMID 14633992]; SCYL1 (IntAct/BioGRID) [PMID 32707033]; SDCBP (IntAct/BioGRID) [PMID 25416956]; SERTAD3 (IntAct/BioGRID) [PMID 32296183]; SF1 (BIND) [PMID 14633992]; SHPRH (BioGRID) [PMID 24981860]; SIGLEC12 (BIND) [PMID 14633992]; SIN3A (BioGRID/HPRD) [PMID 9790534, 12453419, 24981860, 35831314]; SIN3B (BioGRID) [PMID 24981860]; SIRT1 (BioGRID) [PMID 34163012]; SKP1 (BioGRID) [PMID 33016927]; SLC1A2 (BIND) [PMID 14633992]; SLC35F6 (BIND) [PMID 14633992]; SLC3A2 (BIND) [PMID 14633992]; SLC6A5 (BIND) [PMID 14633992]; SMARCA1 (BioGRID) [PMID 24981860]; SMARCA2 (BioGRID) [PMID 12453419, 35831314]; SMARCA4 (BioGRID) [PMID 22196727, 35831314]; SMARCA5 (BioGRID) [PMID 22939629, 24981860, 35831314]; SMARCB1 (BioGRID) [PMID 35831314]; SMARCC1 (BioGRID) [PMID 35831314]; SMARCC2 (BioGRID) [PMID 35831314]; SMARCD2 (BioGRID) [PMID 35831314].
MBD3 interacts with SMARCE1 (BioGRID) [PMID 35831314]; SMC1A (BioGRID) [PMID 35831314]; SMC3 (BioGRID) [PMID 35831314]; SNAI1 (BioGRID) [PMID 34026424]; SNRPA (BIND) [PMID 14633992]; SNRPD2 (BIND) [PMID 14633992]; SNW1 (IntAct) [PMID 20467437]; SOX2 (IntAct/DIP/BioGRID) [PMID 21532573, 24048479]; SP110 (BIND) [PMID 14633992]; SPEG (BIND) [PMID 14633992]; SPEN (HPRD) [PMID 11331609]; SPI1 (BIND) [PMID 14633992]; SPTBN4 (BIND) [PMID 14633992]; SRRM2 (BioGRID) [PMID 16159877]; SRRT (BioGRID) [PMID 35831314]; SSRP1 (BioGRID) [PMID 35271311]; STAG1 (BioGRID) [PMID 35831314]; STAG2 (BioGRID) [PMID 35831314]; STAU1 (BioGRID) [PMID 36232890]; STK11IP (BIND) [PMID 14633992]; STMN2 (IntAct/BioGRID) [PMID 32296183, 33961781]; SUDS3 (BioGRID) [PMID 24981860]; SUZ12 (BioGRID) [PMID 24981860, 27634302]; SYCE1 (IntAct/BioGRID) [PMID 32296183]; SYMPK (BioGRID) [PMID 35831314].
MBD3 interacts with SYT8 (BIND) [PMID 14633992]; TAB2 (BioGRID) [PMID 16469706]; TAF6 (BioGRID) [PMID 12453419, 35831314]; TASOR2 (BIND) [PMID 14633992]; TBC1D17 (BIND) [PMID 14633992]; TBC1D19 (IntAct/BioGRID) [PMID 32296183]; TBXA2R (BIND) [PMID 14633992]; TCF19 (IntAct/BioGRID) [PMID 28514442, 33961781]; TCF7L2 (BIND) [PMID 14633992]; TCN1 (BIND) [PMID 14633992]; TET1 (BioGRID) [PMID 22196727]; TET2 (BioGRID) [PMID 34692086]; TFPT (BIND) [PMID 14633992]; TGFB1 (BIND) [PMID 14633992]; THRSP (BioGRID) [PMID 33961781]; TIMM10B (IntAct/BioGRID) [PMID 32296183]; TIPARP (BioGRID) [PMID 35439318]; TM9SF3 (BIND) [PMID 14633992]; TMEM41B (BIND) [PMID 14633992]; TNNI1 (IntAct/BioGRID) [PMID 32296183]; TNS1 (BIND) [PMID 14633992]; TOP3B (BioGRID) [PMID 35748872]; TP53I3 (BIND) [PMID 14633992]; TRIM27 (BioGRID) [PMID 17049487]; TRIM33 (IntAct) [PMID 20603019].
MBD3 interacts with TRIM5 (BIND) [PMID 14633992]; TRIM54 (IntAct/BioGRID) [PMID 25416956, 32296183]; TRIM6 (BIND) [PMID 14633992]; TRPS1 (BioGRID) [PMID 33961781]; TSEN34 (BIND) [PMID 14633992]; TSGA10 (BIND) [PMID 14633992]; TSPAN32 (BIND) [PMID 14633992]; TTC23 (IntAct/BioGRID) [PMID 32296183]; TTYH1 (BIND) [PMID 14633992]; TXNIP (IntAct/BioGRID) [PMID 28514442, 33961781]; UHRF2 (BioGRID) [PMID 27114453]; USP11 (BioGRID) [PMID 31504778]; USP43 (BioGRID) [PMID 30135474]; UVRAG (BIND) [PMID 14633992]; VIM (BIND) [PMID 14633992]; VIRMA (BioGRID) [PMID 29507755]; WDR5 (BioGRID) [PMID 35831314]; WEE1 (BIND) [PMID 14633992]; XAB2 (BIND) [PMID 14633992]; ZBED1 (IntAct/BioGRID) [PMID 28514442, 33961781]; ZBTB16 (BioGRID) [PMID 24821728]; ZBTB2 (BioGRID) [PMID 33301849]; ZBTB46 (IntAct/BioGRID) [PMID 26186194, 28514442, 33961781]; ZBTB7A (BioGRID) [PMID 23658227]; ZBTB7C (BioGRID) [PMID 33961781].
MBD3 interacts with ZC3H18 (BioGRID) [PMID 29298432]; ZEB2 (IntAct/BioGRID) [PMID 26028330, 34026424]; ZGPAT (IntAct) [PMID 19644445]; ZMYND8 (IntAct/BioGRID) [PMID 25123934, 25593309, 26496610, 31753913]; ZNF219 (IntAct/BioGRID) [PMID 26186194, 28514442, 33961781]; ZNF277 (BioGRID) [PMID 25416956]; ZNF302 (BIND) [PMID 14633992]; ZNF420 (BIND) [PMID 14633992]; ZNF512B (IntAct/BioGRID) [PMID 24981860, 25123934, 33961781]; ZNF532 (IntAct) [PMID 25123934]; ZNF585A (BIND) [PMID 14633992]; ZNF592 (IntAct) [PMID 25123934]; ZNF610 (BIND) [PMID 14633992]; ZNF613 (BIND) [PMID 14633992]; ZNF655 (IntAct/BioGRID) [PMID 32296183]; ZNF687 (IntAct) [PMID 25123934]; ZNF800 (IntAct/BioGRID) [PMID 28514442, 33961781]; ZNF880 (BIND) [PMID 14633992]; ZPR1 (BIND) [PMID 14633992]; ZRANB1 (BioGRID) [PMID 35944360].
MBD3 is in a complex with ACTB (CORUM) [PMID 16217013]; ACTL6A (CORUM) [PMID 16217013]; ARID1A (CORUM) [PMID 16217013]; BAZ1A (CORUM) [PMID 12198550]; BCL6 (CORUM) [PMID 15454082]; CHD3 (IntAct/CORUM) [PMID 11102443, 12198550, 12453419, 14681455, 16428440, 21734722 and 4 more]; CHD4 (IntAct/CORUM) [PMID 9790534, 9885572, 10444591, 11099047, 11297506, 11756549 and 10 more]; CPSF2 (CORUM) [PMID 12453419]; DPF2 (CORUM) [PMID 16217013]; EFTUD2 (CORUM) [PMID 12453419]; GATAD2A (IntAct/CORUM) [PMID 11102443, 14681455, 16428440, 21734722, 23340908, 24920672 and 2 more]; GATAD2B (IntAct/CORUM) [PMID 11297506, 11756549, 14681455, 16217013, 16428440, 21734722 and 4 more]; HDAC1 (IntAct/CORUM) [PMID 9790534, 10444591, 11099047, 11102443, 11297506, 11756549 and 12 more]; HDAC2 (IntAct/CORUM) [PMID 9790534, 9885572, 10444591, 11102443, 11297506, 11756549 and 11 more]; HNRNPC (CORUM) [PMID 16217013]; KDM1A (CORUM) [PMID 11102443, 12453419]; KMT2A (CORUM) [PMID 12453419]; MBD2 (CORUM) [PMID 10444591, 11102443, 11297506, 11756549, 12198550, 16217013]; MTA1 (IntAct/CORUM) [PMID 9885572, 12198550, 12920132, 14681455, 16428440, 21734722 and 4 more]; MTA2 (IntAct/CORUM) [PMID 9790534, 10444591, 11099047, 11102443, 11297506, 11756549 and 12 more]; MTA3 (IntAct/CORUM) [PMID 9885572, 14681455, 15454082, 16428440, 21734722, 23340908 and 3 more]; RAD21 (CORUM) [PMID 12198550]; RAN (CORUM) [PMID 12453419]; RBBP4 (IntAct/CORUM) [PMID 9790534, 9885572, 10444591, 11099047, 11102443, 11297506 and 12 more]; RBBP5 (CORUM) [PMID 12453419].
MBD3 is in a complex with RBBP7 (IntAct/CORUM) [PMID 9790534, 9885572, 10444591, 11102443, 11297506, 11756549 and 10 more]; RCOR1 (CORUM) [PMID 11102443]; SAP18 (CORUM) [PMID 12453419]; SAP30 (CORUM) [PMID 12453419]; SIN3A (CORUM) [PMID 12453419, 12920132]; SMARCA2 (CORUM) [PMID 12453419]; SMARCA4 (CORUM) [PMID 16217013]; SMARCA5 (CORUM) [PMID 12198550, 12453419]; SMARCB1 (CORUM) [PMID 12453419, 16217013]; SMARCC1 (CORUM) [PMID 12453419, 16217013]; SMARCC2 (CORUM) [PMID 12453419, 16217013]; SMARCD2 (CORUM) [PMID 16217013]; SMARCE1 (CORUM) [PMID 16217013]; SMC1A (CORUM) [PMID 12198550]; SMC3 (CORUM) [PMID 12198550]; STAG1 (CORUM) [PMID 12198550]; STAG2 (CORUM) [PMID 12198550]; SYMPK (CORUM) [PMID 12453419]; TAF1 (CORUM) [PMID 12453419]; TAF12 (CORUM) [PMID 12453419]; TAF6 (CORUM) [PMID 12453419]; TAF9 (CORUM) [PMID 12453419]; TBP (CORUM) [PMID 12453419]; WDR5 (CORUM) [PMID 12453419].